Relations of Homo sapiens FAM181B in MSigDB transcription factor motif sets, through Pathway Commons

FAM181B has its expression controlled by GATA1; MAZ; TCF3.